# Tonsil-L2-T-Trans-Mem

Organism: Homo sapiens
Source: Enrichr library Azimuth 2023
Set type: marker genes of a cell type
Resource: https://azimuth.hubmapconsortium.org/

Genes (9):
ATP2B4, B3GALT2, CD2, CD247, CHRM3-AS2, IL23R, LINC01871, PBXIP1, S100A4
